Chilabothrus strigilatus mccraniei: curated Gene Ontology annotations
Source: UniProt-GOA
Evidence codes: ISS sequence or structural similarity

mitochondrial inner membrane (cellular component, GO:0005743)
- MT-CYB (Cytochrome b): located in, ISS
